# hindlimb digit 1 dermis

Organism: Mus musculus
Source: Alliance of Genome Resources curated wild-type expression
Aspect: anatomical structure

Genes expressed here (1):
- Pde8b (phosphodiesterase 8B): (TS23, RNA in situ) PMID:21267068

Identifier: EMAPA:18109
Parent terms: part of hindlimb digit 1 skin; part of hindlimb digit dermis
